male
Homo sapiens, Harmonizome dataset Phosphosite Textmining Biological Term Annotations

A biological sex quality inhering in an individual or a population whose sex organs contain only male gametes. (Experimental Factor Ontology, EFO_0001266)

Set type: biological term
Association: protein-biological term associations by occurrence of biological term in abstracts of publications describing phosphosite on protein
Measurement: association by text-mining

Genes (606):
A1CF, AANAT, ABCA1, ABCG2, ABI1, ABL1, ACACA, ACACB, ACE, ACIN1, ACLY, ADCY3, ADD1, ADD2, ADD3, ADRB2, AGAP2, AGER, AGTR1, AHR, AKT1, AKT1S1, AKT2, AKT3, ALDH1L1,
ALOX5, AMPH, ANXA1, ANXA2, APEX1, APOA1, APP, APPL1, APTX, AQP2, AQP5, AR, ARHGAP31, ARHGEF2, ARHGEF7, ARPP19, ASIC1, ATF2, ATM, ATN1, ATP1A1, ATP4A, ATP5F1B, ATR, ATXN1,
AURKC, AXIN1, BAD, BAG6, BCAR1, BCKDHA, BCL10, BCL2, BCL2L1, BCL2L11, BID, BIRC5, BRCA1, BRSK1, BRSK2, BTK, C2CD5, CABS1, CABYR, CACNA1B, CACNA1C, CACNB2, CALD1, CAMK1, CAMK2A,
CAMK2B, CAMK2D, CAMK2G, CAMK4, CASQ1, CASR, CAV1, CCKAR, CCND1, CCNE1, CCNL2, CD22, CD44, CDC25A, CDC25B, CDC25C, CDC37, CDC6, CDH5, CDK1, CDK16, CDK2, CDK5, CDKN1A, CDKN1B,
CEACAM1, CEBPA, CEBPB, CFL1, CHEK1, CHEK2, CHGA, CHUK, CILK1, CKAP4, CKM, CLK2, CLOCK, COMT, CPEB1, CPT1A, CREB1, CREBBP, CREM, CRK, CRTC2, CRY2, CRYAB, CSF2RB, CSNK1A1,
CSNK1E, CSNK2A1, CSNK2B, CSRP1, CSRP2, CTNNB1, CTNND1, CTTN, CUL5, DAB1, DAB2, DAPK3, DAXX, DBI, DCC, DCD, DCLRE1C, DCTN1, DCX, DES, DGKK, DLC1, DLG2, DLG4, DNM1,
DNM1L, DOK1, DOK2, DPYSL2, DRD3, DSP, DSTN, DYRK1A, EEF1A1, EEF2, EFNB1, EGFR, EIF2AK3, EIF2B5, EIF2S1, EIF4B, EIF4E, EIF4EBP1, EIF4G1, ELAVL1, ELF1, ELK1, ENO1, EP300, EPS8,
ERBB2, ERBB4, ERN1, ESR1, ESRRA, ESRRG, EZR, FADD, FER, FGFR2, FLI1, FLT3, FMR1, FOS, FOSB, FOXA2, FOXO1, FOXO3, FSCB, FSCN1, FXR1, FXYD1, FYN, GAB1, GABRA1,
GABRB2, GABRB3, GABRG2, GAP43, GATA1, GATA4, GHR, GHRL, GJA1, GKAP1, GLRB, GNA11, GNAI2, GRIA1, GRIA2, GRIA3, GRIA4, GRID2, GRIN1, GRIN2A, GRIN2B, GRK5, GRM1, GRM5, GSK3A,
GSK3B, GYS1, H1-6, H2AC4, H2AX, H2BC1, H2BC15, H3-3A, H3-3B, H3C1, H3C14, HBEGF, HBP1, HCLS1, HCN4, HDAC5, HES1, HMGCR, HNRNPL, HORMAD1, HORMAD2, HSF1, HSPB1, HSPB6, HTR1B,
HTRA2, HTT, ICAM1, ID2, IGFBP3, IKBKB, IKBKG, IL10RA, IL1A, ILK, INCA1, INSR, IRS1, IRS2, ITGB1, ITGB3, ITPKA, JAK1, JAK2, JUN, KAT2A, KCNB1, KCNE2, KCNE3, KCNJ1,
KCNJ11, KCNJ3, KCNK3, KIF13B, KIRREL1, KLC2, KLF4, KRT18, KRT8, KSR1, L1CAM, LASP1, LAT, LCK, LCN1, LCP2, LEPR, LIMA1, LIMK2, LIPE, LMTK1, LPIN1, LRATD1, LRP1, LRP6,
LYN, MACROH2A1, MAFA, MAGEA11, MAK, MAP2K1, MAP2K4, MAP3K11, MAP3K14, MAP3K7, MAPK1, MAPK10, MAPK11, MAPK14, MAPK3, MAPK7, MAPK8, MAPK8IP3, MAPK9, MAPKAPK2, MAPT, MARCKS, MARCKSL1, MARK3, MAT1A,
MCM3AP, MDM2, MDM4, MECP2, MEF2D, MET, MFN2, MGMT, MIP, MITF, MLXIPL, MOK, MPZ, MSN, MTOR, MYBL2, MYBPC3, MYC, MYH9, MYL12B, MYL7, MYL9, MYLK, MYOD1, MYOZ2,
NAXE, NBN, NCF4, NCOA1, NCOA3, NCOR1, NDE1, NDRG1, NDRG2, NEDD4L, NEFL, NEUROD1, NEUROG2, NF2, NFAT5, NFATC4, NFE2L2, NFKB2, NFKBIA, NKX3-1, NME1, NOS1, NOS3, NPHS1, NPM1,
NR1H3, NR1I3, NR2C2, NR3C1, NR5A2, NSF, NTRK1, NTRK2, NUTM1, OCLN, OPRD1, OPRK1, OPRM1, OSBP, OSBPL9, OXSR1, PAK1, PAWR, PBK, PDC, PDE10A, PDE3B, PDE5A, PDE6G, PDGFRB,
PDHA1, PDHA2, PDIA3, PDIA6, PDLIM2, PDLIM4, PDPK1, PDX1, PEA15, PECAM1, PER2, PFKFB1, PFKFB2, PFN1, PGAM1, PIK3R1, PIM1, PKM, PLA2G4A, PLCB3, PLCG1, PLCG2, PLIN1, PLN, PML,
PNPLA2, PODXL, POLR2A, PPARA, PPARG, PPARGC1A, PPP1CA, PPP1R12A, PPP1R14A, PPP1R14B, PPP1R1A, PPP1R1B, PPP1R2, PPP1R2B, PPP1R3A, PPP1R3F, PPP1R9A, PPP1R9B, PPP2CA, PPP2R5D, PRDX2, PRKAA1, PRKAA2, PRKAB1, PRKAB2,
PRKACA, PRKAR2A, PRKCA, PRKCB, PRKCD, PRKCE, PRKCG, PRKCI, PRKCQ, PRKCZ, PRKD1, PRKD2, PRKN, PRL, PRM1, PRM2, PRPH, PSMC5, PTEN, PTK2, PTK2B, PTPN11, PTPN5, PTPN6, PTPRG,
PXN, PYGB, PYGL, RAC1, RAF1, RAG2, RARA, RASSF1, RB1, RDX, RELA, REM1, RET, RGS9, RHO, RHOA, RIMS1, RPS6, RPS6KA1, RPS6KA5, RPS6KB1, RPTOR, RUNX2, RXRA, RYR1,
RYR2, SCN10A, SCN2A, SCN8A, SHC1, SIK2, SIRPA, SIRT1, SKP2, SLC12A1, SLC12A2, SLC12A3, SLC12A5, SLC14A2, SLC2A4, SLC38A3, SLC6A2, SLC6A3, SLC6A4, SLC9A1, SLC9A3, SLN, SMAD2, SMAD3, SMC1A,
SNAI1, SNAP25, SNAPIN, SNCA, SORBS3, SOX9, SP1, SPACA1, SPTAN1, SQSTM1, SRC, SREBF1, SRF, SRI, SRPK1, SRPK2, SSB, SSTR2, STAR, STAT1, STAT2, STAT3, STAT4, STAT5A, STAT5B,
STK11, STK39, STK4, STMN2, SYK, SYN1, SYN2, SYN3, SYP, SYT12, SYT6, TACC3, TAGLN, TAGLN2, TARDBP, TBC1D1, TBC1D4, TCF3, TELO2, TERT, TFAP2A, TGFB1I1, TH, TNK2, TNNI3,
TNNT2, TNP2, TP53, TP53BP1, TPM1, TRIM28, TRPC4, TRPC6, TRPV1, TRPV4, TRPV5, TSC1, TSC2, TSKS, TSSK3, TSSK4, TTI1, TTN, ULK1, VASP, VAV1, VCP, WASF1, WEE1, WNK4,
WWOX, YBX1, YES1, YWHAB, YWHAZ, ZAP70
